# superpathway of geranylgeranyldiphosphate biosynthesis I (via mevalonate)

Organism: Homo sapiens
Source: Harmonizome dataset HumanCyc Pathways
Set type: pathway
Association: protein-pathway associations from curated pathways
Measurement: association by literature curation

Genes (12):
ACAT1, ACAT2, FDPS, GGPS1, HMGCR, HMGCS1, HMGCS2, IDI1, IDI2, MVD, MVK, PMVK

Link: http://humancyc.org/HUMAN/NEW-IMAGE?type=PATHWAY&object=PWY-5910
